PMC3227667__F3
Homo sapiens, Harmonizome dataset PFOCR Pathway Figure Associations 2023

Genetic Signature of Spina Bifida Risk from Pathway-Informed Comprehensive Gene-Variant Analysis (Pathway Figure Optical Character Recognition, )

Study: PMC3227667
Link: https://pfocr.wikipathways.org/figures/PMC3227667__F3.html
Set type: pathway

Genes (14):
- ALDH1L1 (aldehyde dehydrogenase 1 family member L1)
- ALDH1L2 (aldehyde dehydrogenase 1 family member L2)
- AMT (aminomethyltransferase)
- ATIC (5-aminoimidazole-4-carboxamide ribonucleotide formyltransferase/IMP cyclohydrolase)
- DHFR (dihydrofolate reductase)
- DMGDH (dimethylglycine dehydrogenase)
- GART (phosphoribosylglycinamide formyltransferase, phosphoribosylglycinamide synthetase, phosphoribosylaminoimidazole synthetase)
- MTFMT (mitochondrial methionyl-tRNA formyltransferase)
- MTHFD1 (methylenetetrahydrofolate dehydrogenase, cyclohydrolase and formyltetrahydrofolate synthetase 1)
- MTHFD1L (methylenetetrahydrofolate dehydrogenase (NADP+ dependent) 1 like)
- MTHFD2 (methylenetetrahydrofolate dehydrogenase (NADP+ dependent) 2, methenyltetrahydrofolate cyclohydrolase)
- SARDH (sarcosine dehydrogenase)
- SHMT1 (serine hydroxymethyltransferase 1)
- SHMT2 (serine hydroxymethyltransferase 2)
